Organism: Homo sapiens
Source: Harmonizome dataset GeneSigDB Published Gene Signatures
Set type: PubMedID
Association: gene-PubMedID associations by PubMedID of publication reporting gene signature
Measurement: association by data aggregation

Genes (32):
ADGRE5, ANXA1, CD83, COL6A3, CSF2RB, DAG1, EFCAB13, F2R, FCER1G, FCGR2A, FLT3, GP1BA, GP5, GP9, HMMR, ICAM2, ITGA2B, ITGA6, ITGB5, LGALS1, LILRB1, MMRN1, NID1, PCDH9, PECAM1,
SELP, TGFBR2, THBS1, VCL, VDR, VWF, ZYX

Gene set: 15246160-table2
Study: PMID:15246160
Link: http://genesigdb.org/genesigdb/signaturedetail.jsp?signatureId=15246160-table2
